Organism: Saccharomyces cerevisiae S288C
Source: Gene Ontology annotations
Aspect: biological process
Evidence codes: IBA biological aspect of ancestor; IGI genetic interaction; IMP mutant phenotype

Genes annotated directly (4):
- CDC55 (protein phosphatase 2A regulatory subunit CDC55): involved in, IMP PMID:21536748
- MIH1 (putative tyrosine protein phosphatase MIH1): involved in, IBA
- ZDS1 (Zds1p): involved in, IGI with CDC55 PMID:20980617; IGI with ZDS2 PMID:20980617; IMP PMID:21536748; IBA
- ZDS2 (Zds2p): involved in, IGI with CDC55 PMID:20980617; IGI with ZDS1 PMID:20980617; IMP PMID:21536748; IBA

GO term: positive regulation of G2/M transition of mitotic cell cycle
Any signaling pathway that activates or increases the activity of a cell cycle cyclin-dependent protein kinase to modulate the switch from G2 phase to M phase of the mitotic cell cycle.
Identifier: GO:0010971
Synonyms: positive regulation of mitotic entry
Parent terms: is a regulation of G2/M transition of mitotic cell cycle; is a positive regulation of mitotic cell cycle phase transition; is a positive regulation of cell cycle G2/M phase transition
Regulates: positively regulates G2/M transition of mitotic cell cycle
